# positive regulation of cell cycle process (GO:0090068)

Organism: Mus musculus
Source: miEAA, GO Annotations indirect mature

microRNAs (2):
- mmu-miR-26b-5p
- mmu-miR-449a-5p
